Organism: Mus musculus
Source: MSigDB 2026.2.Mm, Mammalian Phenotype Ontology

Members (48):
Adgrv1, Agpat1, Alg13, Asnsd1, Atp1a3, Atp6v1b2, Car7, Cntn5, Cntnap2, Coq8a, Dyrk1a, Eef1d, Elfn1, Elfn2, Elp1, Fgf13, Fmr1, Fyn, Gabbr1, Gng3, Hdac4, Hnrnph2, Kcnc1, Kcnj6, Lgi1,
Lhx6, Mbp, Mecp2, Ndufs4, Nrp2, Pah, Plp1, Prrt2, Scamp5, Scn1a, Scn1b, Senp2, Shank3, Slc17a5, Slc2a1, Syngap1, Synj1, Tecta, Thrb, Tpp1, Twnk, Ube3a, Usf1

Set: MP_ENVIRONMENTALLY_INDUCED_SEIZURES
seizure activity response due to changes in ambient habitat including room temperature, lighting, sounds, touching, and/ or moving cage
Exact source: MP:0009358
